Factor: Ets65A (Ets at 65A)
Species: Drosophila melanogaster
Database: GTRD 18.06
Method: at least one ChIP-seq meta-cluster of the factor in the promoter, -1000 to +100 bp from the transcription start site

Bound genes (1012):
14-3-3zeta AANATL7 Abp1 Ac13E Ac78C Acn Acsf2 Act5C Adck1 Adk2 Aef1 AGO1 Agps alc Alg3 alien alpha-Catr alphaCOP alphaTub84B amon AMPdeam AP-1sigma APP-BP1 apt Aptx
ArgRS Arl1 Art3 aru ASPP asRNA:CR43470 asRNA:CR43481 asRNA:CR43964 asRNA:CR44031 asRNA:CR44512 asRNA:CR45281 asRNA:CR45804 asRNA:CR45928 asRNA:CR45999 asRNA:CR46005 Atat Atf3 Atg17 Atg18a ave ball barc bark bbg BBIP1
bbx BCAS2 bcd ben bgcn bic Bin1 blw Boot brat Brf brm Btk Bub3 BubR1 Bug22 Bulli bves Bx cact CAH3 caly cana CAP Cap-D2
CBP Cdc16 Cds CenG1A Cftr CG10026 CG10068 CG10147 CG10165 CG10214 CG10366 CG10375 CG10413 CG10527 CG10555 CG10600 CG10628 CG10747 CG10802 CG10804 CG10947 CG1105 CG11050 CG11089 CG11151
CG11180 CG11247 CG11263 CG11267 CG11309 CG1142 CG11444 CG11723 CG11779 CG11857 CG11964 CG12194 CG12241 CG12299 CG12316 CG12643 CG1275 CG12929 CG12935 CG13016 CG13018 CG1309 CG13339 CG13390 CG13392
CG13501 CG13531 CG1354 CG13631 CG13690 CG13775 CG13850 CG13887 CG13896 CG13901 CG13919 CG13921 CG13933 CG13955 CG13994 CG14100 CG14352 CG14434 CG14610 CG14645 CG14650 CG14762 CG14853 CG14965 CG14968
CG15011 CG15120 CG15141 CG15237 CG15387 CG15390 CG15747 CG15771 CG1607 CG1635 CG1677 CG16787 CG17065 CG17260 CG17271 CG17294 CG17574 CG17646 CG17681 CG17726 CG1774 CG17778 CG17896 CG1792 CG17977
CG17982 CG1812 CG18128 CG18428 CG18549 CG18622 CG18661 CG18809 CG1888 CG1907 CG1965 CG1998 CG2059 CG2258 CG2519 CG2608 CG2656 CG2698 CG2993 CG3009 CG30122 CG30411 CG3085 CG3104 CG31145
CG31174 CG31224 CG31279 CG31381 CG31431 CG3165 CG31650 CG31789 CG31808 CG31855 CG32075 CG32115 CG32176 CG3253 CG32767 CG32982 CG33116 CG33155 CG33169 CG33170 CG33331 CG33332 CG3337 CG3358 CG33695
CG33792 CG33932 CG33995 CG34056 CG34126 CG34140 CG34290 CG3430 CG34345 CG3437 CG3552 CG3609 CG3626 CG3638 CG3698 CG3744 CG3764 CG3776 CG3792 CG4049 CG42260 CG42360 CG42361 CG42379 CG42380
CG42381 CG42837 CG4294 CG4297 CG43293 CG43295 CG43658 CG43736 CG44000 CG44001 CG44286 CG4496 CG4497 CG45064 CG45065 CG45101 CG4586 CG46311 CG4707 CG4820 CG4829 CG4860 CG4887 CG4927 CG5013
CG5096 CG5098 CG5131 CG5254 CG5515 CG5611 CG5674 CG5757 CG5805 CG5815 CG5916 CG5973 CG6073 CG6345 CG6470 CG6592 CG6833 CG6928 CG6966 CG7006 CG7029 CG7071 CG7099 CG7130 CG7183
CG7379 CG7394 CG7484 CG7601 CG7632 CG7639 CG7656 CG7694 CG7737 CG7789 CG7806 CG7810 CG7841 CG7849 CG7881 CG7943 CG7988 CG8034 CG8036 CG8079 CG8132 CG8135 CG8187 CG8188 CG8306
CG8320 CG8353 CG8360 CG8372 CG8389 CG8419 CG8490 CG8578 CG8788 CG8841 CG8892 CG9004 CG9147 CG9356 CG9399 CG9471 CG9641 CG9743 CG9776 CG9921 Charon chb Chchd2 CheA56a CHES-1-like
chif chn Chro CIA30 Ciao1 cindr CkIalpha Claspin cm cmet CngA cold Coq4 Coq7 corolla COX5A COX5B COX6B cpo CR15345 CR42875 crp Csl4 CstF64 Ctl2
ctp Cyp310a1 Cyp6u1 D19B DAAM dao Dci dco Deaf1 deltaCOP Dh31-R Dic1 didum DIP2 dmt dnc Dp Dp1 dpa Dph4 Dpit47 Dpm3 Dpp10 dpr14 dpr20
Drat ds dsd Dsp1 DUBAI dup Dus2 Dus3 Dys E23 ed eEF1alpha1 eEF1gamma eEF5 eIF1 eIF2Bbeta eIF4EHP eIF6 Eip75B elav elgi elm EloB Elp5 Elp6
EMC6 EMRE Enoph Ent2 Ercc1 ERR Esyt2 Etfb Ets96B ey Faf2 FAM21 Fancm FBgn0026370 FBgn0028336 FBgn0036999 FBgn0037010 FBgn0037636 FBgn0086031 FBgn0259704 FBgn0259705 FBgn0260441 FBgn0261014 Fbw5 Fbxl4
Fem-1 Fib Fibp Fkbp14 fl(2)d fliI fok fray frc fs(1)h fs(1)N Fsn fws Gapdh2 garz GatA gb Gbs-70E GCS2beta Gdap2 GIIIspla2 gish GlcAT-S glo GluProRS
Gmd goe Gorab Gpat4 Gpdh1 Gprk2 Grip71 gro Gs2 GstE13 Hat1 hdm Hem HemK2 HERC2 Herp Hex-A Hexo2 His2Av HisRS HmgZ Hmt4-20 Hpf1 Hph hpo
hppy HPS1 Hr96 Hrd3 Hs2st Hsp26 Hsp27 Hsp83 htk Idh3b IFT52 IKKbeta IleRS imd inc Ing5 Ino80 InR IntS11 IntS6 IntS9 Inx7 Ip259 Ip6k Ipk2
Irbp18 Ire1 ITP jar JMJD6 jp Jwa Kah Kank Kap-alpha3 Karl Karybeta3 Keap1 Kmn2 Krn l(1)G0320 l(2)gd1 l(2)k01209 l(2)k09848 l(3)L1231 l(3)psg2 lace Lamtor3 Lap1 larp
Lectin-galC1 levy lig lin-52 Liprin-beta Lipt1 Lipt2 Lk6 Lkb1 Lmpt lncRNA:CR31044 lncRNA:CR31840 lncRNA:CR32660 lncRNA:CR33218 lncRNA:CR42549 lncRNA:CR42657 lncRNA:CR42794 lncRNA:CR43130 lncRNA:CR43287 lncRNA:CR43399 lncRNA:CR44092 lncRNA:CR44127 lncRNA:CR44222 lncRNA:CR44339 lncRNA:CR44503
lncRNA:CR44619 lncRNA:CR44723 lncRNA:CR44810 lncRNA:CR44828 lncRNA:CR44867 lncRNA:CR44966 lncRNA:CR45168 lncRNA:CR45212 lncRNA:CR45531 lncRNA:CR45643 lncRNA:CR45650 lncRNA:CR45668 lncRNA:CR45888 lncRNA:flam lobo Lon Lpin lqfR lute Mad magu Mapmodulin mars mask Mau2
mbc Mec2 MED15 MED27 MED30 MED4 MED6 melt Mer MESK2 MESR4 Mfe2 MFS10 MFS18 Mic26-27 MICAL-like mir-303 mir-4981 mir-982 Mkk4 Mkp mlt Mnat9 Mob2 modSP
Mon1 moody Mppe mrj Mrm2 mRpL23 mRpL41 mRpL53 mRpS10 mRpS2 mRpS23 mrt msi msn Msr-110 Mtch mtd mthl1 Mtl mTor mts mtSSB Mur2B mura mus301
muskelin Muted Mybbp1A Myd88 myo MYPT-75D mys Naa80 Nacalpha NaCP60E nanos NC2alpha Nct ND-24 ND-51 ND-ASHI ND-MWFE Ndfip Neb-cGP nebu nej Nelf-A Nelf-E Nhe3 ninaG
NK7.1 NLaz Nrx-1 Ns2 Nuak Nubp2 Nup154 Nup160 Nup37 Nup98-96 nxf4 Oatp30B Ogdh Or9a orb org-1 OtopLa out p53 P5CDh1 P5cr Pal1 PAN3 PAPLA1 par-6
Pax PCNA2 Pde6 Pdk Pdrg1 pds5 Pex11ab Pfdn6 Pgk Pgm1 PGRP-LB ph-p phr6-4 Phs Phyhd1 Pi3K21B pico PIG-F PIG-L PIG-M PIG-Q pigs pkaap Pkc98E PlexA
PNPase pod1 PolD2 Polr2F Polr2H Polr2J Pop2 POSH ppk29 prage pre-mod(mdg4)-AA pre-mod(mdg4)-AB pre-mod(mdg4)-AD pre-mod(mdg4)-AE pre-mod(mdg4)-C pre-mod(mdg4)-E pre-mod(mdg4)-N pre-mod(mdg4)-O pre-mod(mdg4)-U pre-mod(mdg4)-V pre-mod(mdg4)-W pre-mod(mdg4)-X pre-mod(mdg4)-Y prel promL
psidin Ptpmeg2 PTPMT1 px pyd Pyroxd1 r2d2 Rab3GAP1 Rab8 RabGGTa Rack1 RanGAP Ras85D RasGAP1 Rbsn-5 Rcd4 rdgC Rdh1 rdog rdx Reck Regnase-1 Reph Reps REPTOR
Rev1 Rgl RhoGAP16F RhoGAP19D RhoGAP71E RhoGAP93B Rif1 Ripalpha Rlb1 RluA-1 Rme-8 Rnp4F RnpS1 row RpL11 RpL13A RpL14 RpL18A RpL19 RpL22 RpL23 RpL23A RpL24 RpL27 RpL27A
RpL28 RpL30 RpL31 RpL32 RpL34b RpL36 RpL37-1 RpL37A RpL38 RpL4 RpL41 RpL7 RpL8 RpL9 RpLP0 RpLP0-like RpLP1 Rpn5 Rpn6 Rpp20 RpS10b RpS14b RpS15 RpS15Aa RpS16
RpS20 RpS21 RpS25 RpS27 RpS27A RpS28b RpS29 RpS3A RpS4 RpS5a Rrp6 Rsbp15 Rtel1 Rtnl1 rumi rut sau sbb scaRNA:MeU1b-A234 scaRNA:MeU5-C46 sdk sds22 sea Seipin Sema5c
SerRS Sesn Set2 Setd3 Setx Sfp26Ad sgg sgll Shc shep shop sick SIDL Sk2 SkpA SLC5A11 SLIRP2 sloth1 sloth2 sls Slu7 sm SMC2 Smg5 Smyd3
Snapin snoRNA:229 snoRNA:M snoRNA:Me18S-C1831 snoRNA:Me28S-A2113 snoRNA:Me28S-A774a snoRNA:Me28S-A774b snoRNA:Me28S-A982a snoRNA:Me28S-G2173 snoRNA:Me28S-G3255a snoRNA:Me28S-G980 snoRNA:Me28S-U2134a snoRNA:Me28S-U2134b snoRNA:Or-aca5 snoRNA:Or-CD11a snoRNA:Or-CD11b snoRNA:Or-CD11c snoRNA:Psi18S-1275 snoRNA:Psi18S-1295 snoRNA:Psi28S-1175a snoRNA:Psi28S-2444 snoRNA:Psi28S-2562 snoRNA:Psi28S-2949 snoRNA:Psi28S-3327a snoRNA:U49:66Da
snoRNA:U49:66Db snRNA:U6:96Ac SNRPG Snx27 Snx3 Socs36E Son sowah Sox14 sp3 Spase22-23 Spec2 spi spidey Spn88Eb spri Sptz Sqor sra Src64B Srp14 Sry-delta Sse Ssl1 SsRbeta
sta stc sti Stt3A Su(z)12 SuUR Svil swa Syx16 Syx4 TAF1C-like Tailor tamo tank Tapdelta Tbcd Ten-a TfIIA-S TfIIB Tgi Tim17b1 Tina-1 Tmem18 tna Tnpo-SR
Tob Toll-7 Top1 Top2 tou TppII Tpst Traf6 tral TRAM trbd Treh Trmt6 tRNA:His-GTG-1-2 tRNA:His-GTG-1-3 tRNA:Thr-AGT-1-4 tRNA:Trp-CCA-2-2 tRNA:Tyr-GTA-1-7 tRNA:Tyr-GTA-1-8 Trp1 Try29F Tsp3A Tsp42Eg Tsp42El Ttc19
ttv tty Tusp twz tzn U2af50 Uba2 Ubr3 Uck Ufc1 Ufsp1 Ugalt Uhg4 unc-119 Unr Usp12-46 Usp32 Vha100-2 Vha16-5 Vha36-1 Vha55 Vha68-1 VhaM9.7-c Vps36 wac
WASp Wdr24 wmd wrd Xe7 yem yki Ykt6 yps Z600 zf30C Zfrp8
